Organism: Bos taurus
Source: Gene Ontology annotations
Aspect: molecular function
Evidence codes: IBA biological aspect of ancestor; IEA electronic annotation

Genes annotated directly (2):
- NUS1 (NUS1 dehydrodolichyl diphosphate synthase subunit): contributes to, IBA | enables, IEA
- DHDDS (dehydrodolichyl diphosphate synthase subunit): contributes to, IBA | enables, IEA

GO term: ditrans,polycis-polyprenyl diphosphate synthase [(2E,6E)-farnesyl diphosphate specific] activity
Catalysis of the reaction: (2E,6E)-farnesyl diphosphate + n isopentenyl diphosphate = a di-trans,poly-cis-polyprenyl diphosphate + n diphosphate.
Identifier: GO:0045547
Synonyms: dehydrodolichyl diphosphate synthase activity
Parent terms: is a prenyl diphosphate synthase activity
